Phenotype: increased sphingosine level
Species: Mus musculus
Database: Mouse Genome Informatics, Mammalian Phenotype annotations of single-gene genotypes
Description: increased concentrations of sphingosine, an 18-carbon amino alcohol with an unsaturated hydrocarbon chain, which forms a primary part of sphingolipids, a class of cell membrane lipids that include sphingomyelin, an important phospholipid
Identifier: MP:0020116
Parent terms: is a abnormal sphingosine level

Genes whose perturbation gives this phenotype (5):
- Acer3 (alkaline ceramidase 3): Acer3<tm1Cmao>/Acer3<tm1Cmao> PMID:26474409
- Asah1 (N-acylsphingosine amidohydrolase 1): Asah1<tm1.2Geno>/Asah1<tm1.2Geno> PMID:29908121
- Mfsd2b (MFSD2 lysolipid transporter B, sphingolipid): Mfsd2b<tm1a(KOMP)Wtsi>/Mfsd2b<tm1a(KOMP)Wtsi> PMID:29045386
- Nipal4 (NIPA-like domain containing 4): Nipal4<tm1Akih>/Nipal4<tm1Akih> PMID:29174370
- Ormdl3 (ORM1-like 3 (S. cerevisiae)): Ormdl3<em1Pdra>/Ormdl3<em1Pdra> PMID:33643282
